glucocorticoid deficiency 1
Homo sapiens, Alliance of Genome Resources disease annotations

A familial glucocorticoid deficiency that has material basis in homozygous or compound heterozygous mutation in the gene encoding melanocortin-2 receptor, which is also referred to as adrenocorticotropin receptor, on chromosome 18p11.

Identifier: DOID:0080621
Synonyms: ACTH resistance; adrenal unresponsiveness to ACTH; familial glucocorticoid deficiency 1; FGD1; GCCD1
Parent terms: is a autosomal recessive disease; is a familial glucocorticoid deficiency; is a steroid inherited metabolic disorder; is a Adrenal Insufficiency
Evidence codes: IAGP association of genotype and phenotype

Associated genes (1):
- MC2R (melanocortin 2 receptor): implicated, IAGP
